Transcription factor: ZNF33A (zinc finger protein 33A)
Species: Homo sapiens
Database: ChEA3 tissue library, urinary
Content: genes co-expressed with the factor in samples of this tissue

Co-expressed genes (300):
ZNF33B, SCAF11, BPTF, ZNF91, ATF7IP, ZNF708, ZMYM2, ZNF248, ZNF292, ZNF254, MLH3, ARID2, SPG11, ZNF107, AKAP9, ZFP62, ZNF776, ZNF43, RP11-255H23.2, ZNF780B, ZKSCAN1, GTF2I, ZNF84, ZNF626, ZNF160,
OGA, CHD9, NHLRC3, SOS1, ZNF528, NF1, ZNF808, FBXL4, PTPN13, RP11-162G10.1, ZNF252P, ZNF680, DMTF1, CCSER1, ZNF253, ZNF33BP1, USP34, BRAF, ZNF493, NHLRC2, OMG, ZNF736, MON2, CMYA5, AGO4,
MGA, KMT2C, AKAP11, SMG1, TET2, TBL1XR1, BAZ2B, VPS13C, ZFYVE16, NKTR, OXR1, TRIP11, ZNF682, ZNF655, ZNF737, ZNF577, UBN2, ZNF83, PGAP1, RP11-22B10.3, KRIT1, SPDYE16, CEP162, PCMTD2, PIK3C3,
FNTA, TRIM13, ZNF75D, RP11-1023L17.1, ZNF846, CCNT2, DGKH, ZDHHC21, TIGD1, ZNF100, ALMS1, BLTP1, RP11-420A21.1, LONP2, DICER1, SLC68A2P, ZFP14, TTC17, BNIP3P10, LCOR, PFN1P2, PPP1R9A, SPICE1, ZBTB37, HECTD2,
REV1, REL, RSRP1, VPS13B, ZNF562, NFAT5, ZNF417, UBXN2B, ZFC3H1, BNIP3P8, RP11-274B21.1, TIA1, ICE2, RPL9P30, CHD6, ZNF441, ATG14, OGT, SMG1P1, MINDY2, NAIP, ZNF561, ZNF587B, PATJ, ZNF81,
ZNF439, AHSA2P, WASH5P, BNIP3P25, MKLN1, RUFY2, POLI, OFD1, MAPK10, PCM1, PSMD10P1, LNPEP, CMTR2, RP5-1049G16.4, ZNF559, CEP192, MRTFB, SECISBP2, FRY, MSI2, RAD50, COX5BP3, RP11-507K12.1, ZC3H11A, IPO5P1,
ZNF37A, ZNF260, RP11-332O19.2, ZNF224, ZNF37BP, ZNF93, CFAP44, ACP6, PGGT1B, NOTCH2NLA, ARID1B, DDX18P5, AP000769.1, ZNF616, STON2, MECOM, RP11-631M21.7, CTD-2062A1.2, NPEPPS, USF3, VPS8, ZNF440, LPP, ZBED5, CRIPTOP5,
RCOR3, SLX4IP, RP11-351O1.3, ARFGEF3, POLR2J2, TOGARAM1, AC003989.4, TSC1, RBL2, ZNF280D, SMCHD1, RP11-351O1.4, IKZF2, BNIP3P26, FSIP2, GS1-165B14.2, ZBTB1, ZNF605, TBX3, PBX1, SMG1P3, TMEM168, TNKS, SUPT20H, KATNBL1,
ZNF141, SDR42E1, FAM111A, ZNF320, RAB11FIP1P1, HERC2P9, HELZ, PUS7L, ASH1L, ABRA, DYNC1LI2, BNIP3P24, GCNT4, N4BP2, ZNF611, SPDYE8, TSHZ2, DOP1A, RP11-705C15.2, SERINC5, CENPUP2, NDUFS5P1, RP1-315G1.1, B4GALNT2, GAREM1,
ALG10B, SNX13, CYP19A1, RP11-393I2.2, ZNF700, ZNF443, BRWD1P3, BNIP3P42, ALG13, VPS13D, RP11-108A14.2, RP11-829H16.5, POC1B, ZNF662, RP11-995C19.2, CENPC, RELCH, KIAA0753, ENOSF1, ZNF197, PCMTD1, ZNF195, TBCK, ZNF486, SPDYE10,
DDX3P1, ZNF621, CYP4Z2P, ZNF799, RP11-269G24.8, BIRC6, KARS1P1, ELK4, POU5F2, ADNP, AQR, WDR27, TP53BP1, POGZ, PRR14L, MBTD1, BNIP3P39, ZNF514, ZNF552, GPATCH2L, ZNF211, HP1BP3, ZNF207, PLEKHH1, ANGEL2,
ZNF436, RC3H1, ZNF671, CEP95, NCOA2, PPP1R11P2, ZNF836, RABGAP1L, PHF3, ZNF75BP, MAML3, KTN1, PLEKHA5, INSYN2A, HLA-DQA1, ANKRD50, ZNF12, ATF7IP2, MAK, ADAM10, SYTL2, GS1-124K5.2, RAD51B, TC2N, TOP2B
